Structure: lateral pterygoid
Species: Mus musculus
Database: Alliance of Genome Resources curated wild-type expression
Identifier: EMAPA:25140
Parent terms: part of pterygoid
Aspect: anatomical structure

Genes expressed here (5):
- Fgf6 (fibroblast growth factor 6): (TS24, RNA in situ) PMID:22328578
- Spry4 (sprouty RTK signaling antagonist 4): (TS24, RNA in situ) PMID:22328578
- Fgfr4 (fibroblast growth factor receptor 4): (TS24, RNA in situ) PMID:22328578
- Spry2 (sprouty RTK signaling antagonist 2): (TS24, RNA in situ) PMID:22328578
- Spry1 (sprouty RTK signaling antagonist 1): (TS24, RNA in situ) PMID:22328578
